Disease: Mismatch Repair Cancer Syndrome 1
Species: Rattus norvegicus
Database: Rat Genome Database disease ontology annotations
Identifier: DOID:9003892
Synonyms: brain tumor-polyposis syndrome 1; BTP1 syndrome; BTPS1; MMRCS1
Parent terms: is a mismatch repair cancer syndrome
Evidence codes: ISO sequence orthology

Genes annotated directly (4):
- Mlh1 (mutL homolog 1): ISO from OMIM; ISO from ClinVar PMID:08808596; ISO from ClinVar PMID:10037723; 5 more
- Msh2 (mutS homolog 2): ISO from ClinVar PMID:16929514
- Msh6 (mutS homolog 6): ISO from ClinVar PMID:10508506; ISO from ClinVar PMID:10537275
- Pms2 (PMS1 homolog 2, mismatch repair system component): ISO from ClinVar PMID:10037723; ISO from ClinVar PMID:16199547
